# beta-N-acetylglucosaminidase activity

Organism: Homo sapiens
Source: Gene Ontology annotations
Aspect: molecular function
Evidence codes: IEA electronic annotation

Catalysis of the hydrolysis of terminal non-reducing N-acetyl-D-glucosamine residues in N-acetyl-beta-D-glucosaminides.

Genes annotated directly (1):
- HEXB (hexosaminidase subunit beta): enables, IEA

Identifier: GO:0016231
Parent terms: is a beta-N-acetylhexosaminidase activity
